Organism: Rattus norvegicus
Source: Gene Ontology annotations
Aspect: molecular function
Evidence codes: IBA biological aspect of ancestor; IPI physical interaction

Genes annotated directly (1):
- Kiss1 (KiSS-1 metastasis-suppressor): enables, IPI with Kiss1r PMID:11457843; IBA

GO term: kisspeptin receptor binding
Binding to a kisspeptin receptor.
Identifier: GO:0031773
Synonyms: G-protein coupled receptor 54 binding; hOT7T175 receptor binding; hypogonadotropin-1 receptor binding; KiSS-1 receptor binding; metastin receptor binding
Parent terms: is a neuropeptide receptor binding
